# Reticuloendotheliosis

Organism: Homo sapiens
Source: Enrichr library Rare Diseases AutoRIF Gene Lists
Set type: genes associated with a disease
Resource: https://amp.pharm.mssm.edu/geneshot/

Genes (234):
ACTA2, ACTR2, ADA, ADAM33, AHR, ALB, ALPP, APAF1, APC, APP, ARHGEF1, ARNT, ARPC1B, ATF6, ATG3, ATG4B, ATG5, ATG7, ATG9B, BACH2, BAX, BCL2, BCL2L1, BCR, BECN1,
BOLL, BRD4, BTK, BUB3, C3, CALM2, CAPS, CASP3, CAV1, CBL, CCL3, CCNB1, CD14, CD24, CD36, CD3E, CD4, CD40, CD5, CD55, CD5L, CD69, CD70, CD80, CD83,
CD86, CDA, CDC20, CDH1, CDH2, CDK6, CEBPB, CEL, CRH, CRTAM, CSF3R, CXCL1, CXCL12, CXCR2, CXCR4, DAO, DONSON, DRAM2, EFEMP1, EGF, EGFR, EPAS1, EPCAM, ERBB2, ESR1,
F2, F9, FAS, FBXO11, FGF2, FGL2, FOS, FOXP3, G6PD, GAPDH, GFAP, GH1, GK, GPI, GPR22, GPR75, GSC, HES1, HIF1A, HP, HSF1, HYOU1, IFNG, IKBKB, IL10,
IL12B, IL13, IL17C, IL18, IL1B, IL2, IL4, IL6, ILK, INSC, ITCH, ITGB1, ITGB3, JARID2, KIT, KRT8, LCK, LOX, LTA, LYPLA1, MAF, MAG, MAK, MAL, MAP1LC3A,
MAP1LC3B, MAPK8, MED1, MICA, MKI67, MMP3, MMP9, MOS, MPO, MSH2, MSH6, MTOR, MYB, MYC, MYD88, NANOG, NFAM1, NFIC, NFKB1, NFKB2, NFKBIA, NOD1, NODAL, NOTCH1, NPC1,
NUP107, OSM, PALB2, PDC, PDGFB, PDGFRB, PECAM1, PGR, PIGA, PIK3C3, PIR, POLI, POMC, PRKCD, PTGS2, PTPRC, RAB1A, RAN, RARA, RBM38, RBPJ, REL, RELA, RELB, REN,
RHD, RP1, RP9, RTN4, RUNX3, SARNP, SARS1, SKI, SKP1, SKP2, SLC1A5, SMAD2, SMAD3, SMPD1, SNAI1, SNAI2, SOX5, SP1, SP2, SQSTM1, SRC, SRF, SRY, STAT1, STAT3,
STAT6, SYK, TCF3, TERT, TF, TGFB1, TGFB2, TGFB3, TGFBR2, TLR1, TLR10, TLR4, TLR7, TLR9, TNC, TNF, TNFAIP3, TNFRSF11A, TNFSF11, TP53, TWIST1, UBE2C, USP44, VAV2, VAV3,
VDR, VEGFA, VRK2, WNT1, WNT5A, YAP1, ZAP70, ZEB1, ZFTA
